Organism: Caenorhabditis elegans
Source: Alliance of Genome Resources curated wild-type expression

Genes expressed here (1):
- lin-42 (PAS domain-containing protein;Period protein homolog lin-42): (Nematoda Life Stage, in situ reporter) PMID:10550049

Structure: V6R.papp
post-embryonic cell of pedigree V6R.papp
Identifier: WBbt:0007535
Parent terms: is a post-embryonic cell
